Transcription factor: Nfya (nuclear transcription factor-Y alpha)
Organism: Mus musculus
Source: TFLink, small- and large-scale evidence (part 1 of 2)

Targets (6440):
Bclaf1 Fanca P4hb Timm17b Plekhg4 Pwp2 Drc3 Naf1 Tpr Rrm2 Ddx50 Vmp1 Polg2 Armc7 Hccs Tmem167 Rhob Supt4a Pdrg1 Dixdc1 Habp4 Eloa Ift81 Slc25a35 Fiz1
Oxnad1 Smg9 1810062G17Rik Gtf2h1 Xpo1 Trp53inp1 Lpp Nfyb Gpr108 Skic2 Zc3h18 Rfx2 Tmem223 Slc25a30 Rnaseh2c Tmem59 Abcf2 Mme Crybg1 Sap30l Zfand4 Atp5me St3gal2 Ptpn9 Ctnnbip1
Zfp207 Pitx2 Exoc2 Dnhd1 Slc35a2 Gak Myh14 Rbm4b Psmd8 Dclre1c Eif3a Hspa1a Rps29 Scamp3 Gcat Atp6v0d1 Magt1 Ppp2r1a Ist1 Ercc2 Anks3 Atxn1l Dars2 Rab35 Bfar
Ddx10 Dctn1 Spg11 Mrgprb1 Kdm4a Lman1 Htatsf1 Wdr90 Gadd45b Ndufa3 Trim17 Srfbp1 Rps2 Gatd3a Flad1 Mettl4 Rasgrp4 Daglb Prpf4b Prkcz Atp1b1 Shld1 H2-K1 Skap2 Tmsb15l
Cc2d1a Hif3a Nid2 Prr13 Stim2 Akap13 Pik3c2a Man2b1 Trip4 Slc10a3 Setd3 Trim35 Qtgal Rab3ip Nelfe Ivd Pias4 Gls2 Gmppb Taf4b Ifrd2 Snrpn Vps26c AI987944 Vma22
Phip Zswim9 Eif2b2 Mphosph6 Eny2 Dcaf11 Idh2 Ncapg Gm20517 Mia2 Jup Eeig1 Zfp335 Rab1b Gm20441 Mboat2 Mtrex Pxmp2 Vdac2 Prpf40a Cfap184 Hyou1 Nt5c Dpf1 Desi2
Tmem101 Fchsd2 Tmem43 Frem2 Cic Tbc1d10b Maml2 Fut10 Nacad Gon7 Tmem67 Insig1 Ints7 Mlxipl Smg1 Ankrd16 Parp6 Gtf3c1 Hdac11 Med17 Cers6 Mtus2 Zswim6 H2ac4 Oas1c
Atp5f1b Magohb Ephb4 Atf4 Spag4 Nans Ccnf Myo10 Akr1e1 Mrto4 Micu2 Cbln1 Tmem165 Chp1 Mastl Camkk2 Tysnd1 Fam76b Ncoa5 Klra5 Bcas3 Spata24 Pqbp1 Ptpn1 Dmap1
Msrb1 Arhgap19 Chmp4b Nat10 Stxbp1 Otud6a Exosc9 Tyw1 Ncbp2as2 Herc2 Ehd1 Ccl25 Tpm1 Atg5 Grk4 Nuf2 Sra1 Prdx3 Ddx47 Erp29 Slc35a1 Pold4 Pih1d1 Ift80 Smoc1
Ankhd1 Commd6 Cdc50a Aqr Nup188 Usp29 Prelid3b Zfp790 Klf7 Sirt4 Gpn1 Tecpr1 Dzip1 Rab18 Ppip5k1 Ptcd1 Efnb2 Phkg2 Prmt6 Hey2 Tspan12 Tsc1 Aim2 Zfand2a Psap
Dus1l Isg20l2 Zfp82 Txnl4b Otud1 Ssb Rrbp1 Mthfd1 Mapk8ip3 Tor1b Cdc37l1 Slc31a2 Psmc3 Zmym3 Emd Tbc1d22a Zfp27 Rpl19 Sf1 Pycr2 Tulp3 Zfp672 Fbxo42 Dusp5 Agpat5
Ssrp1 Gm10778 Zfp276 Abhd8 Aph1b Wrn Rreb1 Kcnj2 Elp4 Dph7 Il2ra Maf1 Vps33b Arhgef7 Gfm1 Mars1 Twnk Nup155 Hoxa1 Plekhh2 Xpnpep3 Hltf Tes Mdh1b Arfip2
Ndufaf7 Gm21738 Prim1 Sh2d2a Epo Marchf2 Rhbdd2 Prpf8 Gm5464 Rps7 Snurf Prkdc Tle6 Ankmy2 Cdkl2 Gosr1 Ndufb7 Taco1 Timm50 Pou3f4 Zc3h8 Xrcc5 Slc26a2 Mcm6 Nipal1
Actr3 Ppp4r4 Washc4 Mcrs1 Arid1b Cars1 Sbf1 Lrriq3 Lrrc59 Cep170 Phf19 Cryl1 Xiap Stmn1 Suco Tle1 Klhl20 Ilf3 Rpl9 Pnpo Rlf Xndc1 Racgap1 9530068E07Rik Preb
Cish Nars1 Cdk19 Rnf121 Ankrd26 Rab33a Alkbh5 Zfp940 Ldhb Cul5 Gins4 Fam32a Rnf8 Rpn1 Pxylp1 Lin54 Rasa1 Amdhd2 Pacs2 Tuba4a Atg2a H1f4 Cyp46a1 Cntd1 Clasp1
Gm10840 Pyroxd1 Endov Bsdc1 Per1 Tnfrsf22 Ndfip2 Map1lc3b Hspa8 Katnb1 Fzd7 Pak4 Ppp1cb Utp18 Pds5b Oard1 BC030500 Ggt1 Snf8 Hmx1 Arv1 Sec14l2 Zfp438 Ubxn2b Macrod2
4930558K02Rik Pnrc1 Psmc3ip Aplf Haus8 Atrx Cbx7 Gcfc2 Brca1 Slc39a1 Bdnf Wbp11 Tbc1d32 Selenos Arl2bp Tecr Fkbp14 Far1 Dnaja1 Terb2 Mccc2 Sez6l2 Rpl21 Rnf166 Esyt2
Bacc1 Pcbp3 Myo7a Nol6 Gle1 Gstcd Vta1 Krcc1 Pcdh8 Coa6 Rbak Ccdc124 Rpl26 Pfkfb3 H2bc1 Mpv17l Ostc Wipf2 Rpa3 Selenoh Epha7 Fam168a H2ac11 Zcchc8 Ago1
Med6 Sfxn3 Trmt61a Prkar1a Nsmce1 Uspl1 Pate2 Eif4ebp2 P4ha1 Gtpbp2 Proser3 Mrpl44 Atp6v0a1 Cdiptos Eif4g2 Ncoa2 4933427D06Rik Usp38 Adck5 Samtor Impdh2 Ube2j1 Zfp1003 Mtrf1 Mrpl12
Hs2st1 Pip5k1c Celf6 Fam133b Trnp1 Psmd11 Hs3st4 Prkab2 Ddx25 Cenpk Ptcd3 Dld Pnisr Arl3 Sapcd2 Afg2a Tmem70 Tulp2 Ddx24 Abca3 Mxra8 Mecp2 Yars2 Polg Slc25a42
Tarbp2 Klhl11 Dicer1 Tmem183a Entpd7 Emc10 Appl1 Nek1 Cdk5rap3 Stk16 Slc12a6 Chac1 Wipi1 Dhrs13 Ulk4 L3mbtl4 Tmem68 Emg1 Birc2 Elovl6 Senp5 Stambpl1 Blvra Odad1 Phf1
Pcdhgc4 Eps15 Utp25 Chst10 Gpm6b Atp5pb Naxd Eif3f Zbtb47 Tmbim4 Zfp706 Calm1 H3c2 Zdhhc5 Rnf157 Dph2 Mtnd1 Ppp2ca Zfp383 Lypd4 Uty Ptpn12 Qrsl1 Slc4a7 Mzt1
Mtor Podnl1 Pold1 Zfp128 Lcp2 Mettl6 Reep6 Nfx1 Ubr5 Prkn Rps12 Vcpip1 Stk10 Pprc1 Oga Noc3l Btd Tmem123 Snx1 Rgcc Rbbp8 Gm11992 Tsg101 Nlk Trpm8
Gramd4 Dnph1 Septin11 Crebzf Ttf1 Snrpe Mrpl27 Grhl2 Fancb Spsb1 Ube3c Foxc2 Fbxo38 Rpp38 Hexim1 Cyb5b Dele1 Lclat1 Diablo Ppp2r5d Tox4 Lonrf2 Mark3 Rps6kl1 Hmg20b
Txndc12 Epb41l4a Zfp180 Mettl22 Phykpl Rab5if Srcap Stk32c Ube2b Gpr19 Cecr2 Zfp622 Pask Impact H1f5 Ubald1 Rad21 Tpcn2 Epc1 Rab13 Lsm6 Slit3 Tomm5 Eif4a3 Mpst
Spry4 Me2 Zfp609 Pxk Ccdc150 Pcf11 Fbxo5 Nt5m Atxn2l Scap Ccdc85c Dpy19l4 Lime1 Ppib Pcbp1 Nanos1 Cblb Stx5a Pcna Rrm2b Bckdha Rad18 Ccnh Azin1 Psmd12
Atn1 Pdss1 Mknk1 Yju2 Klhl18 Pink1 G3bp2 Mob3a Kctd5 Bcl2l2 Gas2 Acbd4 Trip13 Hscb Asb6 Arrdc3 Ctc1 Mfsd12 Myrf Alg5 Brdt Hipk1 Atp2b4 Zfp174 H2ac25
Izumo4 Ercc6l2 R3hdm2 Aars2 Kpna1 Ubap2 Carnmt1 Tmem86a Mrps27 Cstf2t Depdc1a Ddt Polr2b Zfp689 Mrps30 Arpc2 Dcaf1 Plekha4 Lrif1 Nme7 Zfp68 Arid5a Hivep2 Kcnc3 Pde6d
Rbm22 Ddx56 Atp6v1a Arid3b C2cd2l Papss1 Golga3 Rbm5 Prpf38b Capn10 Rpap3 Dlst Vps72 2210418O10Rik Cog6 Pcbp2 Stx18 Timm21 Lcn4 Rnf141 Desi1 Tial1 Trappc5 Cul2 Ndufa10
Ppp2r5e Pcgf5 Cpsf3 4933406P04Rik Washc5 Atp6v1b2 Mgme1 Ube2h Mvb12a Zbtb8os B3galt1 Mcm4 Rmi2 Utp15 Exo5 Grpel1 Cntn1 Smim11 Dcaf6 Stag2 Uaca Cyb5d2 Agbl5 Ap3m2 Zfp646
Baiap2l1 Txndc9 Xrcc1 Lsm4 Rbm15 Rpl18a Snap29 Pecam1 B230307C23Rik Brd7 Tpt1 Acyp1 Zfp619 Ctu2 Bod1l Hsf1 Pik3ip1 Ppm1k Cdan1 H3c1 Ncapg2 Mcm7 Aasdh Hmgb1 2200002J24Rik
Fam149b Nsun2 Tmem135 Kat6a Cct6b Baiap2 Nrxn1 Trpc4ap H2ac18 Nop56 Wrap73 Nsrp1 Bcorl1 Zic5 Pus10 Snrpd3 Prdm4 Gm5617 Gid4 Lgals1 Tesk2 Ap2m1 Bnip3 Emc9 Khsrp
Rbks Armh3 Yipf5 Wdr11 Hint3 Rpl41 Gatb Ppp4c Tarbp1 Snrpa Fam227a Gpr157 Id2 Dpy19l3 Slc11a2 Nudt2 Mis18a Larp4b Mypop Ubc Hspe1 Uchl5 Mthfd2 Katnip Clpx
Gemin6 Vps13b Cstf1 Trap1 Rpl34 Sema6c Rrp9 Vapb Ccnt1 Rpl22l1 Zfp759 Atg7 Blzf1 Phc2 3300002I08Rik H2-Ab1 Tbck Tomm40l Etv5 Msmo1 Sucla2 Ppme1 Slc16a10 Pdxp Ptp4a1
Oxr1 Cth Pdcd4 Klhl17 Mcm3 Selplg Hgfac Chmp3 Spdye4b Cdc25a Usp5 Clptm1 Ntan1 Rbm14 Secisbp2l Anapc10 Cd74 Kifc1 Orai1 Zcrb1 Epm2aip1 Inpp5k Sox8 Sfxn2 Mrln
Zwint Cep164 Tvp23b Unk Saxo6 Pdp2 Atosb Retreg2 Hif1an Park7 Mterf2 Blm Cops7b Taf8 Psmd5 Nr5a2 Nono Gtf2i Dcaf12 R3hdm1 Ap4m1 Gdpd5 Zfp811 Afg3l1 Ccdc73
Adrm1 Rabgap1 Sbds Tmem184c Zfp507 Krr1 B4galt1 Gphr Lingo1 Ice1 Rnf17 Mrpl38 Dgat1 Tma7 Fancm Zfp763 Pax9 Nrdc Arhgef1 Gramd2b Fdx2 Oxct1 Edem3 Mrrf Trim32
Cggbp1 Hvcn1 Nsfl1c Rnf122 Smim13 Tmem80 Myh9 Atm Lmcd1 Gpn2 Tra2a Yif1a Dnai4 Rdh11 Polr3f Rpa1 Crtc2 Tedc1 Napg Mpc2 Coq8b Dstn Washc1 Cd96 Nr1h3
Fam8a1 Plk4 Mpc1 Dnajb6 Hacl1 Angel2 Ralgapa2 Capsl Exosc2 Rpgrip1l Tmem38a 2210016L21Rik Atp5pd Zfp322a Nat9 Ensa Cdc26 Aen Abcg8 Lman2l Umad1 Atp6v1e1 Tubb2b Tmem45a Kiz
Mlh3 Plrg1 Rbm46 Usp34 Fads1 Hyls1 Sgip1 Slc25a4 Cdh23 Cinp Mphosph8 H2-Q7 Top2b Vps8 Idh3a Zfp871 Rpl22 Tmem50b Tubb4b Pimreg Crem Ndufs1 Mrps26 Mad2l2 Prdx6
Abcc5 Ammecr1l Lrrc8d Kifap3 Abca14 Ublcp1 Mettl5 Pdcd11 Klhl21 Sertad1 Mef2d 2810021J22Rik Cep70 Srebf1 Lysmd4 Kri1 Zfp961 Heatr1 Iars1 Mospd3 Lrrc27 Tmpo Coa4 Aloxe3 P4ha2
Ddx4 Rbms1 Sptlc1 Eif2b4 Fn3krp Tmem116 Pwwp2a Nhp2 Mrpl45 Rundc3b Abcf3 Npc2 Ccna2 Grin3a Mipol1 Piezo2 Szt2 Nsmce3 Il6st Gpatch2 Arhgap35 Kifc5b Decr1 Sidt2 Gm29427
Ddb1 Smc5 Dhps Ufsp1 C1d Smyd3 Man2a2 Cdc27 Rplp1 Zfyve19 Rbbp5 Pgap1 Dhx40 Smpx Trappc8 Parp3 Ubac1 Calu Creb3l4 Ppp4r3b Atxn7l3 Dolk Lrrn3 Gdap2 Nrg2
Helq Dhx16 Rhoa Hoxb3 Tapbp Dach2 Troap Csrp1 Zfp87 Stx4a Taf1 Rsbn1l Fbxo46 Heatr5b Neurl2 Smad2 Arid4b Tmem131 Slc39a9 Setd1a Med13 Paics Arl6ip6 Abhd13 Hspbp1
Klc4 Gm14412 Sgo2 Ndufaf2 Morc2a Gm973 Gtf2b Sharpin Fam151b Tex14 Got1 Amot Hexa Tspan13 Ash2l Rnaseh1 Rhof Tgs1 Zfp91 Dtl Mlx Zfp617 Slc25a17 Ranbp2 Prss16
Gnl3 Rps24 Fam161a Zfp935 Opn3 Pop5 Ankle2 Zfc3h1 Cyth2 Tmeff2 Gnpda2 Ttc16 Rbm45 Sprtn Cwc15 Zfp101 Tbce Stard3nl Fmnl3 Add3 Timmdc1 Taf1a Fbh1 Bcl10 Hfe
Lmf2 Atp7a Iqsec1 Odf2l Zfand6 Tigar Rpl27 Plpbp Ndufv1 Bglap3 Tfip11 Trex1 Atp5mc1 Itgb3bp BC024978 Wdr41 Lrrc51 Slc25a25 F2r Fau Skint8 Mettl15 Supt20 Dhx8 Nr2c2
Gm28047 Cox18 Prdx5 Nucleolin Zfp593 Rassf7 Fip1l1 Vps41 Prss50 Hmgcr Prpsap1 Cirbp Pla2g15 Etfrf1 Clba1 Thap2 Spindoc Ing4 Nrn1l Ripor2 Dnajb1 Kat14 Camta1 Ddx21 Hmgxb4
Mfap3l Fmnl1 Srcin1 Zfp408 Ubox5 Akt2 Pdia5 Ufd1 Cnot1 Ccsap Gtf2h3 Ebp Gm10644 Ormdl1 Tpp2 Ece1 Kpna3 Mgat2 Hnrnpm Naa40 Haus1 Cd27 Dspp Rnf19b Usp31
Wdr46 Trim41 E2f1 Kif11 Stt3b Sh3bp5l Prrc2a Erich6b Rfc1 Sdk1 Zfp524 Zfp598 Sae1 Ywhag Susd4 Tfg Cep85 Dag1 Glyr1 Gm10719 Gm10720 Pbx4 H2-Eb1 Gm43552 Manf
Acot8 Gfpt1 Gmeb2 Gtf2ird1 Dhx29 Nuggc Pcyt2 Fubp1 Pxmp4 Cpd Fis1 Smim8 Galnt11 Bicd1 Ehd4 Dcun1d4 Rnf26 Tle3 Tsacc Dnajc8 Sc5d Ncbp3 Mthfd1l Pcmtd1 Cryzl1
Brsk2 Efcab11 Hnrnpl Ctsc Hmgxb3 Hif1a Esrrg Lin52 Tbc1d22b Ap4e1 Brca2 Zfp712 Nkg7 Padi3 Pdk3 Isca1 Atg101 Cnep1r1 Slc33a1 Mtf1 Zfp286 Flywch1 Mob1a Slc27a4 Zfp39
Mrps9 Plekha2 Use1 Dlgap4 Arhgap33 Ttc39b Pierce2 Id1 Tssc4 Klf9 Qtrt2 Nde1 Rasa3 Rwdd1 Vps51 Ndufs2 Ube2i Cep89 Prkacb Wdr4 Enpp5 Cyb5rl Zfp866 Vamp4 Rhot2
Mrpl3 Ak7 Cdc23 Ccdc174 Usf3 Polr1has Aatf Tnip1 Mettl25 Zbtb3 Oip5 Abcf1 Rbm10 Sall4 Ccl3 Shb Vps37a Gde1 Amer1 Prpf40b Commd10 Rft1 Ddx17 Ippk Acly
Map9 Cnih1 Acss2 Lamp1 Adamts17 Ankrd52 Ssbp1 Dnai3 Osbpl1a Kdm4b Nus1 Bmal1 Hgs Coro1a Rps21 Rab5a Vac14 Fbxo25 Mrpl17 Emc3 Gadd45a Gm9903 Epb41 Nckipsd Nr1d1
Smim14 Cdkn3 Mindy2 Fam110a Actn4 Ncoa4 Atxn7l2 Dpp10 Six4 Slc25a29 Tshr Caprin2 Gulp1 Ivns1abp Map3k9 Hdac4 Xrcc2 Zc3h14 Kifc2 Clcn7 Tmem222 Ccr2 Sumf2 Cadm2 Mettl25b
Pard6b Yipf4 Inka2 Naa15 Man2c1 Glul Gstk1 Mfsd1 Sars2 Raver1 Dnajc16 Mgat4b Cdc5l Lix1l Ncaph Rap1gap Sertad2 Phf6 Niban2 Xrcc3 Nup214 Atrn Get4 Gm14401 Skil
Ctcf Pgp Cchcr1 Depdc5 Exoc1 Casp8ap2 Zc3h15 C2cd3 Ccdc77 Glra1 Sphk2 Midn Extl1 B2m Flvcr1 Fam228b Nusap1 Phlda1 Dhx37 Lin7b Ing1 Apc Med30 Tmem237 Fryl
Mns1 Bub1 Ate1 Tnfaip8 Pip5k1a Pnpt1 Gpsm2 Eef1b2 Purg Ndufv3 Ccng2 Zfp688 H2bc27 Osbp C730034F03Rik Stard9 U2af1 Ccnk Qrich1 Isl2 Srsf5 Xpa Ccar1 Zfp420 Itsn1
Gtf3c2 Snx16 Ablim2 Tmem87a Alkbh7 Ift57 Or8g19 Hes6 Sde2 Cox16 Zbtb43 Ppp2cb Rps6ka1 Bmp8b Dip2a Dcph1 Sufu Narf Dnajc4 Eif5 Ppox Lsm8 Hnrnpk Glce Abtb2
Mblac2 A930002H24Rik Pde4a Prpf19 Ddx39a Afg3l2 Gdi2 Zmynd19 Dpp9 Mrpl21 Rbm44 Ptch2 Tsc22d2 Grhl1 Mapk1 Copz1 Acbd7 Ubfd1 H2ac20 Gpkow Pdha1 Cdkn2a Eed Tbc1d31 Zc3h7a
Faap24 Hps5 Lrrc9 Marchf3 Odc1 Mapk9 Rnf7 Derl1 Rrs1 Hjurp Cfap410 Thap12 Zmiz1 Cdc7 Arpc4 Crlf3 Alas1 Fzd4 Tmsb15b1 Dnmt1 Sec23b Klf5 Ppid Ptpra Mkks
Rgs18 Lars2 Leng8 Dtymk Ccp110 Hs3st3b1 F8a Zscan2 Serpini1 Bub1b Pcx Ccnt2 Etfa Nf2 Aaas Slc48a1 Gldc Rpusd1 Cttnbp2nl Ptbp1 Tfrc Suclg1 Ptpn4 Trpm7 Zfp157
Wee1 8030474K03Rik Tmem260 Wdhd1 Xpot Ggcx Creld1 Tbl1xr1 Bad Spmip10 Dbil5 Qtman Myo5c Mki67 Mettl9 Arid4a Snapc4 Exo1 Dusp19 Ip6k1 Cep78 Hexd Akt1s1 Nudt9 Gpr153
Cript Prpf3 Zbtb40 Zbtb32 Btbd9 Phf24 Gm10428 Apmap Casp3 Tasp1 Ccdc90b Ltbp4 Ccdc88a Triqk Map1lc3a Tst Nup107 Pus3 Pars2 Zkscan4 Klf15 Wdtc1 Tpd52l2 Ldah Zfp710
Ndrg3 Gm14410 Atp5mc2 Gk5 Pik3r3 Gm14444 Saysd1 Tcam1 Hdx Zc3h3 Tcerg1 Wdcp Mmachc Pim3 Cnot7 Scn3b Phf7 Hnrnph1 Zfp729a Chd2 Ank3 Gsk3b Inpp5a Clcn6 Ccdc86
Kif15 Aldh16a1 Rnf181 Ypel5 Atp8b2 Esco2 Comtd1 Cdkn2d Prdm9 Prkag1 Bag1 Rock1 Tpd52l1 Cdca8 Fut8 Fastkd3 Zkscan5 Sec61a1 Dpysl5 Sclt1 Snx2 Zbtb17 Arhgap1 Naa50 Xaf1
Gm26965 Etfb Mapkbp1 Cab39l Cops2 Wtap Wnt16 Fgfrl1 Usp20 Cs Lyrm2 Dus4l Mrpl24 Ubl7 Pin4 Txlna Rad54b Ubtd1 Mrps18a Mc1r Cldn5 Kat8 Ydjc Cyb5a Trappc1
Kat6b Slc22a21 Mepce Sap30bp Amd1 Stip1 Phf13 Ndufs7 Garre1 Zmym6 Fam98c Sec14l5 Gm10699 Aptx Lyst Bambi Nop53 Lsm14b Zfp442 Fam53c Ctsd Ankrd28 Wdfy2 Chd8 Tmem208
Hemk2 Cdkn1a Eif2s2 Foxk1 Dnajc11 Kcnn4 Mtg1 Mrpl49 Dnai1 Cep120 Trim68 Tmx4 Pafah2 Zfp820 Atg16l1 Supt16 Zfp747 Wdr47 Necap2 Snrk Prrt1 Mlxip Qdpr Ubl4a Hexim2
Hspa2 Specc1l Scamp2 Hnrnpdl Pccb Tnrc18 Zfp956 Camsap2 Ddx49 Ano10 Crocc Elac2 Braf Brf2 Shmt2 Mlycd H2ac8 Slc38a6 Gm11175 Ttll1 Exoc4 Gk Orc6 Atad2b Ifitm2
Zfp239 Plin5 Gpc1 Wdsub1 Tmem256 Cabyr Ap5s1 Gemin8 Prkar1b Eri2 Iqch Gspt1 Clpp Pigs Irgq Asxl2 Glod4 Tmem259 Relb Sugp1 Tfeb Man1a Iws1 Mbnl1 H2ac15
Polr3g Ift20 Hras Polm Kbtbd3 Arhgap17 Acot9 Tmem186 Pmf1 Armc6 Adnp2 Hp1bp3 Frg1 Rffl Ddx19b Sltm Tbpl1 Rapgef2 Med21 Srrd Il2rb Nudt1 Dhodh Cenpl Coq6
Nat1 Acot2 H4c1 Tasor2 Ift140 Crk Txndc16 Nifk Jpt2 Napb Gins1 Ccnl2 Tent4a Gin1 Pianp Nae1 Dusp23 Fkbp15 Tatdn3 Slx4ip Tor1aip2 Piezo1 Ncapd2 Mapkap1 Usp33
Cirsr Eif1 Rplp0 Frs3 Mplkip Taok3 Sh3glb1 N4bp2l2 Pced1a Gfod2 Zhx2 St3gal5 Usp32 Arb2a Ppm1b Hist1h2ap Lnpk Zc3h4 Ints12 2310022A10Rik Kmt5b Mul1 Hoxb5 Polr3h Necap1
Lfng Ssr2 Plppr2 Abt1 Per2 Ifrd1 Sdf2 Mettl18 Mat2b Dusp7 Spaca9 Cutc Ybx1 Immp1l Btf3l4 Agap2 Pank2 Ppwd1 Med31 P3h1 Zkscan2 Nars2 Slc35b4 Enpp4 Slf2
Sugp2 Hnrnpul1 Nherf1 Cul7 Cage1 Stard4 Abtb1 Pcdh9 Bloc1s6 Zfp457 Slc35f5 Pgm3 1810024B03Rik Chst12 Tdrd3 Serpinb9 Lmbr1 Cd2bp2 Btbd2 Smyd5 Pcdh17 Tnik Scfd1 Prpf18 Usp21
Ciapin1 Rab5c Ino80 D3Ertd751e Gna11 Gorab Pet100 Rorb Acox3 Tmem132a Srsf6 Cherp Pknox1 Map3k5 Prpf39 Rab3d Mgat1 Ndufa8 Harbi1 Hsp90b1 Tesmin Vps13d Zbtb9 Otx1 Rad9b
Alyref2 Akt1 Gm21974 Gcc2 Ccdc12 Crebl2 Wbp2 Nadsyn1 Samd8 Dock4 Fam98a Rlim Ndufa2 Lrch4 Rpl35a Ltv1 Dtwd1 Lrpprc Hnrnpll Ccdc32 Fam3c H1f1 Ralbp1 Tsfm Ppp1r16a
Slc43a2 Dhcr7 Asnsd1 Tbkbp1 Rnf20 Ints4 Fam185a Zfp998 AU041133 Lcmt1 Snx18 Ushbp1 Smg7 Rsf1 Eif2ak4 Fbxl20 Rabggta Tmem147 Eif2a Ppp1cc Igf2bp3 Sgcz Uck2 Numb Nbr1
Ndufaf3 Cep290 Dnah17 Zbtb48 Sdad1 Hibadh Amigo3 Pagr1a Bmf Mrps17 Kctd9 Zmat4 Tut1 Ngrn Sh3bp1 Glrx5 Zswim4 Hdac6 Ulk2 Phf20l1 Lsm12 Rrp1b Acad10 Ddx43 Arsk
Aldh1l1 Junb Srrm1 Ctdspl Tram2 Knstrn Mrpl30 Eif4a1 Tyw3 Fignl1 Pax5 Acd Tmod3 Fbxl12 Slc25a23 Ext2 Xbp1 Gpank1 Pabir2 Nlgn2 Slc19a2 Dlx6 Rfx5 Tra2b Pikfyve
Tff2 Usp22 Arl4d Pdk2 Macf1 Zfp184 Arhgef2 Zfp143 Arnt Pdzd11 Pole3 A930003A15Rik Timm13 B4galnt4 Atg9a Mtnd6 Frat2 Pde8a Cyp39a1 Aco2 Ndor1 N4bp1 Lca5 Bahd1 Dctpp1
Styk1 Csnk1a1 Hoxc13 Tspyl4 Spag9 Kdg4 Spata31e2 Mov10l1 Cryba1 Napepld Cnppd1 Zdhhc16 Hint2 Smap2 Grhl3 Ezh2 Gm5447 Clta Clic4 Kntc1 Tex11 Nck1 Rnf214 Smarca4 Phyhd1
Isca2 Ube2c Psma1 Cyp4f13 Psmb3 Rrn3 Maea Naga Pex7 Rbfa Tada3 Esyt1 Bhlhe40 Ctsa Tprn Tspyl5 Slc52a2 Slc68a1 Xpnpep1 Hspa4l Nrf1 Mon1b Zfp472 Tdrkh Snx32
Mrpl28 Tusc2 Ddx41 Klhl7 Brpf3 Gm42878 Rubcn Plod3 Mmgt1 Pls3 Pcdh10 Rpl37 Klf13 Babam1 Pex3 Rpain Pstk Ift122 Larp7 Aldh9a1 Etf1 Tmbim6 Tomm70a Dazap1 Usp28
Creb3l2 Dstyk Lrig1 Bloc1s3 Ccdc167 Drc10 Cd28 Armh4 Smpd3 Rfc3 Ptger4 Atf2 Rcan2 Apaf1 Phlda2 Zfp696 Hoxb7 Ccni Nudt18 Bag4 Rbm8a Ppm1a Ccna1 En1 Borcs6
Dnd1 Fkbp2 Vps16 Pkia Tomm40 Zfp959 Ptrh1 Dcaf15 Slc38a12 Bcl2l11 Trmt6 Fam171a2 Grb2 Mrpl43 Sf3a2 Adprs Alg12 Mtfr2 Bap1 Slc15a4 Fxn Elf2 Gfap Psme3 Surf6
Rpn2 Dennd2c Igbp1 Polr2d Slc66a2 Baz1b Slain1 Bbs10 Zfand5 Med7 Sys1 Rad54l Ccser2 Hnrnpa2b1 Dctn4 Lrrc40 Thg1l Wdr45b Ap2a1 Cry2 Atp5f1e Cdadc1 Hmg20a Grin2b Abhd5
Gnaz Psmf1 Zhx3 Pdx1 Mfap3 Synrg Pde10a Lman2 Dhrs11 Kansl2 Myl12b Cdk20 Mpp4 Zgrf1 Pkd2l1 Spout1 Ipo5 Sub1 Ect2 Dzip1l Fem1a Rpl35 Itga3 Wdr75 Lig1
Zfp982 Urgcp Bysl Dusp3 Mecr Pramel12 Mvk Radil Gapdh Ss18 Rmdn3 Gpam Pcdhgc3 Nsmce4a Fhip2b Elp2 Wdr59 Dnaja3 Tbc1d10c Airim Wdr70 Trp53inp2 Ankrd27 Bcl2a1d Fhod1
Gm14403 Nfe2l1 Tmem65 Tmem205 Uqcc5 Hmgcs1 Gna12 Ncbp2 Cep152 Abl1 Tfcp2 Cops4 Zc3h11a Cacna1g Cyp51 Psmd4 Nipsnap2 Fcho1 Upk3a Tstd3 Zfp444 Mtmr3 Kdm3a Mon2 Ptbp2
Rab33b Kcp Tmem14c Pcgf1 Mrpl53 Glo1 Fancg Tmem64 Hspa5 Hsd17b8 Eid2 Dennd10 Tmem258 Mre11a Nhsl1 Fpgs Gm9958 Grwd1 Zfp708 Prr19 Tgfbr1 Hook2 Zranb1 Tnfrsf12a Ap1s2
Stim1 Rab8b Rdh5 Exoc3 Tmem108 Sdccag8 Fan1 Fhip1b S100a3 Ube2m Grcc10 Tpst2 Cdt1 Orc3 Pxt1 Rgs2 Sirt6 Gart Raf1 Ash1l Topors Tspan4 Glud1 Mccc1 Os9
Plcxd1 Lyrm7 Art2b Slc8a2 Iffo1 Zfp36l1 Rhoh Magoh Dazap2 Sigmar1 H2ax Vps13a Apex1 Ppp3r1 Hnrnph2 Rhbdd1 Fahd1 Bard1 Zzef1 Acp2 Prmt3 Mphosph10 Ogfod2 Spns1 Nup62cl
Etv1 Uso1 Tcof1 Slc35e1 Slain2 4933424G06Rik Cfap36 Pef1 Fam219a Plaa Gnb1 Yipf6 Exoc8 Heatr6 Zfp1006 Asb1 Siva1 Cenpf Cd46 Tmub2 Sod1 Map3k7 Shcbp1 Elmod2 Pfdn6
Spring1 Tmem160 Tsnax Rhbdd3 Mphosph9 Lmbrd1 Rexo4 Atp6ap2 Zfp398 Aldh18a1 Sema4f Zfp799 Clpb Actr3b Wdr76 Tufm Fam222a Rgs3 Cfap119 Zmynd12 Tm9sf2 Soat1 Dhx35 Smc3 Sik1
Trappc9 Kmt5c Parp2 Upk3bl Zeb1 Senp3 Ttf2 Nol4 Spop Paf1 Ep400 Osgep Slc2a6 Mterf3 Ccdc134 Tbc1d14 Adam9 Gm19426 Rnf169 Morn4 Apbb2 Slc7a7 Pcyox1l Foxk2 Nudc
Gm14443 Arl16 Ccdc9 Tada2b Vdac3 Zfp846 Syt1 Armc1 F11r Acaa1a Acox1 Azi2 Axin1 Exoc7 Wdr48 Ccdc117 Ficd Nit1 Golt1b Pkn2 Akr1c14 Ell2 Cyp2r1 Ren1 Nudt19
Rbm42 Hlx Etnk1 Pctp Kbtbd2 Crlf2 Taf7 Smpd1 Snx12 Tyw2 Gnpnat1 Hoxb13 Ttll5 Zfp61 Pdk4 Cstf3 U2af1l4 Vps4b Fzd2 Nup42 Pck2 Ypel2 Cnot10 Mettl27 Jmy
Mtfmt Rsph4a Nudcd2 Gan Nr2c1 Ska2 Ap3m1 Haus5 Specc1 Armcx4 Kansl1 Slc25a36 Brix1 C2cd5 Cebpz Gga1 Vps29 Trp53 Bub3 Phyhipl Mtmr9 Atg13 Mtg2 Aph1c Zp3
Atp7b Snapc1 Dmwd Tmem11 Ncln Elovl2 Aktip Zdhhc12 Fyco1 Gm14325 Ehbp1 Rbfox2 Pheta1 Cdip1 Enho Ccdc66 Prmt5 Rsbn1 Frmpd1 Polr2g Coq10b Limk2 Phb1 Napa Ppp1r8
Aldh6a1 Gbx2 Gfus Engase Samm50 Abca7 Tef Plin3 Mthfsd Chmp2a Cox5b Terf1 Ppm1d Hsp90aa1 Mrps14 Tspyl2 Rab27a Abhd11 Peg3 Iqgap1 Esco1 Polh Arvcf Hycc2 E2f8
Araf Myl12a Tex13c3 Mtr Cap1 Tmem39a Shroom3 Ppil3 Map4 Sos1 2310057M21Rik Cfap251 Rapgef1 Spc24 Map2k3 A330017A19Rik Ywhab Rabl3 Actb Sned1 Olig2 Cenpa Mn1 Rps3 Lhx1
Cbx5 Kcnip2 Tpk1 Rpusd2 Arl15 Id4 Stag1 Klhdc3 Tmem94 Xpo6 Xrcc6 Lck Ubqln1 Wdr62 Syngap1 Lrfn4 Fh1 Fbxo16 Rwdd4a Rrm1 Rprd1b Sfxn5 Trim24 Serac1 Ap3b2
Prxl2b Ipo4 Cdc45 Mavs Ggps1 Lpcat4 Spryd7 Hspa1l Ptov1 Smarcd2 Ccno Aup1 Nabp1 Uggt1 Rrad Arrdc4 Kdm4c Fancf Dpm1 Cep44 Eif4e2 Fbxo47 Slx1b Slc2a3 Rbm12
Ncald Eda Rere Arhgef10 Rpl28 Fggy Nup37 Nap1l4 Sdha Larp4 Zfp738 Pdcd10 Coa7 Ndufb2 Hnrnpr Mettl21a Zbtb33 Srebf2 Bloc1s1 Tmem131l Tti2 Wdr25 Ltn1 Mcoln1 Abitram
Hinfp Pold2 Zmynd8 Mtco2 Zranb3 Rnf123 Mettl13 6430548M08Rik Rab6a Acap1 Zfp945 Atp5mk Pcp4 Clcc1 Tor1aip1 Cdk9 Snx15 Map1a Rspo2 B4galt6 Celf1 Ostm1 Cdpf1 Arpc1b Avpi1
Rasa4 Gm11042 Zdhhc24 Morc3 Gbp8 Arhgap4 Rgs9bp Dnajc24 Cib1 Zkscan17 Nemp1 Bcas1 Ube2g2 Usp12 Czib Lonrf1 Cct8 Snapc2 H2bc3 Chtf18 Lsm14a Cnot6 Nrarp Gm10190 Rap2a
Dmac2 Smpd4 Galt Klhdc10 Selenof Bloc1s5 Rmnd1 Nfya Ccnl1 Primpol Ttc9c Lrrc24 Pxn Emc6 Chfr Srsf2 Focad Aimp2 Rgs14 Ndufa5 Mmadhc Sart1 Traf7 Mast4 Sdhd
Pmpca Pmm2 Phtf2 Lypd6 Snrnp48 Shmt1 Espl1 Epha4 Ergic3 Yif1b Gtpbp8 Myl6 Leprot Dnaaf5 Dnajb11 Tubg1 Rnf149 Arhgef17 Rnf139 Bola3 Zc3h6 Mrps18c Lamtor4 Phb2 Plcxd2
Ncoa1 Mterf4 Hsp90ab1 Dus2 Zfp868 Prdm11 Clns1a Ttc1 Rsrp1 Mycl Tpp1 Taf1d Sik3 Arf3 Rab3a Pou3f3 Trib1 Rps5 Slc9a5 Slc39a3 Mau2 Gcdh Rps9 Ubr4 Gm28051
Homer1 Ddx39b Spcs2 Pik3r2 Ccnj Gipc1 Foxn2 Rps16 Psmd13 Nolc1 Fam222b Vps28 Ddx46 Slc1a5 Wfdc3 Ppp1r7 Meaf6 Tex101 Fcf1 Uqcc2 Ppp1r15b Zcchc4 Bud31 A730061H03Rik Zfp94
Mtch2 Rogdi Ift88 Adgrv1 Eif2s1 Ndel1 Mtnd5 Cln8 Cipc Oscar Mgat5 Tspan32 Dctn3 Drg2 Polr1d Tmc1 Nrip3 Cep41 Trak2 Sirt3 Ca7 Armh1 Ska1 Jade2 Pgs1
Dnajc10 Aars1 Phf5a Epha5 Tcf4 Vcp Sar1a Akap8l Eef1g Kpna4 Ctif Ormdl2 Csgalnact2 Prpf38a Chchd5 Slx4 Rsl1d1 Srsf11 Ckap5 Parl Fam20a Brinp2 Rbmx2 Lancl1 Tbcc
Atp2b1 Zfp691 Ngdn Tada1 Irs2 Zfp558 Rad17 Ccdc87 Hlf Cdca2 Hoxd4 Gatad2b Olig1 Cacul1 Usp1 Asf1a Saal1 Usp42 Aamp Gm20695 Acy3 Uvrag Mxd1 Snrnp200 Six6
Cfap161 Wnt3 Sdc2 Prr36 Cog3 H2bc4 Sec61g Cenpw Ube2e3 Atp8b4 Rbck1 Gm6658 Kif18b Gm44503 Hmmr Zfp119b Tmem231 Tdrp Snap23 BC049762 Gm12258 Trim23 Cdk16 Sgo1 Ints2
Mbd3 Usp16 Ankrd50 Dnm1 Trappc13 Cnot9 Dact3 Dip2b Orc2 Gch1 Foxm1 Dcp1a Tubb3 Lgr4 Gaa Usp14 Fbxo48 Gdf9 Bin2 Ppp2r5a Ap1g1 Zfp365 Idh1 Rbm43 Rps6ka2
Sarm1 Hivep3 Usp37 Rnf115 Mrpl48 Chchd3 Cep68 Fyttd1 Lemd3 Endog Dffa Prps1 Pafah1b3 Nuak2 Mbtd1 Htra2 Fmo4 Llgl2 Ccdc127 Creld2 Elk1 Smc4 Arpc1a Fbxw7 Fbxw11
Fbxo24 Mob4 Xrra1 Wars1 Mus81 Rad51ap1 Herc4 Mrs2 Pitrm1 Adam18 Pgap3 Uhrf1 Mettl14 Zdhhc4 Plpp7 Tmed9 Smap1 Oser1 Glipr1l1 St8sia4 Abat Bbs9 Tgif1 Ano8 Ndufaf4
Dapk3 Prpf31 Mtmr2 Flcn Rsrc1 Zbtb14 Ell Uqcc4 Ss18l2 Slc31a1 Maf Son Micu1 Tuba1a Guf1 Arhgap39 Fkbpl Tssk6 Cgrrf1 Mtmr7 Polr1h Bbs12 Ftsj1 Cmss1 Agpat3
Clstn3 Phf3 Zmym1 Sh3gl1 Yme1l1 Prpf6 Btbd3 Ext1 Idi1 Dido1 Tmem218 Ccdc110 Klf10 Actn2 Mtres1 Pfkfb4 A430033K04Rik Slc60a2b Gnl2 Urb1 Retreg3 3110001I22Rik Gm29394 Zfp65 Wipi2
Zfp788 Mrps25 Cep104 Cdv3 Pigt Slc26a6 Zfp57 Nova1 Ttbk2 Aig1 Gm5475 Abhd4 Dctd Vopp1 Zfp653 Cep112 Sfpq C2cd4b Rabgap1l Fancd2 Dexi Peak1 Apip Hemk1 Dync2li1
2010315B03Rik Opa1 Ppp3ca Ssr4 Ston2 Cst7 Ino80b Zfp977 Ints9 Nucks1 Ccl4 Mcm10 Ddx27 Uggt2 Elmo2 Sh3bgrl3 Mocs3 Samd12 Slc25a40 Frat1 Dcxr Pdcl3 Akip1 Atp9b Mrps15
Nrde2 Smcr8 Dimt1 Ankrd54 Net1 Nob1 Strip1 Ppp1r3f Cct7 Cdc42 Adamts6 Slco5a1 Xtbd1 Fbxw8 Dennd6b Tspan14 Sec24c Tcp1 Scnn1g Prf1 Rcan1 Dbt Stoml2 Oat Ddx19a
Vamp1 2510039O18Rik Gabrg1 Zfp668 Eral1 Mid1ip1 Kif1b Magi3 Cuta Tcea2 Trnt1 Yars1 Pdhb Slc33a2 Zfp830 Timm10b Sgf29 Osbpl5 Jun Ppat Elovl5 Rnf113a2 Poll Derl3 Selenok
Rce1 Saxo2 Sf3b1 Cep128 Sp1 Sephs2 Tpmt Nop9 Tnpo3 Taf4 Wdr53 Tigd3 Nicn1 Sptssa Gm21985 Dtd2 Pxdn Pacrgl Eif3c Ttc14 Wnk1 Mydgf Dux Pigz Noct
Ankrd10 Apol7e Donson Hyal1 Gm43738 Adad2 Nutf2 Dmtf1 Lrp8 Pnpla7 Hdac5 Pdzrn3 Psmd2 Qars1 Tnfaip8l1 Pphln1 Pnpla2 Aspscr1 Lss Sbno1 Smarcb1 Kif9 Nup43 Zfp263 Ctnna3
Them6 Sack1d Kank3 Fbxl13 Faim Mpp2 H2ac1 Igsf9 Dmrt2 Plekhg2 Mrpl32 Golgb1 Nup153 Cbs Uxs1 Vash2 Rgmb Rnf13 Asns Tnrc6c Setx Fstl3 Coq7 Sec14l1 Prdx2
